Organism: Homo sapiens
Source: Enrichr library DSigDB
Set type: genes related to a drug: targets, kinase assay hits, perturbation signatures and literature links
Resource: http://tanlab.ucdenver.edu/DSigDB/DSigDBv1.0/

Genes (44):
- SLC5A7 (solute carrier family 5 member 7)
- SLC25A20 (solute carrier family 25 member 20)
- REG3A (regenerating family member 3 alpha)
- ADA (adenosine deaminase)
- GJA1 (gap junction protein alpha 1)
- MRGPRX1 (MAS related GPR family member X1)
- DHFR (dihydrofolate reductase)
- ACIN1 (apoptotic chromatin condensation inducer 1)
- APRT (adenine phosphoribosyltransferase)
- SMARCA2 (SWI/SNF related BAF chromatin remodeling complex subunit ATPase 2)
- ALDH7A1 (aldehyde dehydrogenase 7 family member A1)
- INS (insulin)
- FGF22 (fibroblast growth factor 22)
- PDE1B (phosphodiesterase 1B)
- CASP3 (caspase 3)
- ADCY5 (adenylate cyclase 5)
- ADORA2B (adenosine A2b receptor)
- PRDX2 (peroxiredoxin 2)
- PPP1R1B (protein phosphatase 1 regulatory inhibitor subunit 1B)
- OPTN (optineurin)
- ATP1B1 (ATPase Na+/K+ transporting subunit beta 1)
- ACP2 (acid phosphatase 2, lysosomal)
- S1PR1 (sphingosine-1-phosphate receptor 1)
- RXFP1 (relaxin family peptide receptor 1)
- RXFP2 (relaxin family peptide receptor 2)
- P2RY2 (purinergic receptor P2Y2)
- IGKV2D-29 (immunoglobulin kappa variable 2D-29)
- BDNF-AS (BDNF antisense RNA)
- IL6 (interleukin 6)
- MAPK3 (mitogen-activated protein kinase 3)
- RGS4 (regulator of G protein signaling 4)
- WDTC1 (WD and tetratricopeptide repeats 1)
- ATP8A2 (ATPase phospholipid transporting 8A2)
- POMC (proopiomelanocortin)
- S1PR4 (sphingosine-1-phosphate receptor 4)
- ADCY8 (adenylate cyclase 8)
- TNF (tumor necrosis factor)
- AVPR1B (arginine vasopressin receptor 1B)
- PDE4A (phosphodiesterase 4A)
- AURKB (aurora kinase B)
- TDP1 (tyrosyl-DNA phosphodiesterase 1)
- DDR2 (discoidin domain receptor tyrosine kinase 2)
- LDHA (lactate dehydrogenase A)
- ABCA1 (ATP binding cassette subfamily A member 1)

Gene set: .beta.-Adenosine BOSS
